Organism: Xenopus laevis
Source: Alliance of Genome Resources disease annotations
Evidence codes: IEA electronic annotation

Associated genes (2):
- hnrnpa2b1.L (heterogeneous nuclear ribonucleoprotein A2/B1 L homeolog): implicated via orthology, IEA based on HNRNPA2B1 (Hsa)
- hnrnpa2b1.S (heterogeneous nuclear ribonucleoprotein A2/B1 S homeolog): implicated via orthology, IEA based on HNRNPA2B1 (Hsa)

Disease: inclusion body myopathy with early-onset Paget disease of bone with or without frontotemporal dementia 2
An inclusion body myopathy with Paget disease of bone and frontotemporal dementia that has material basis in heterozygous mutation in HNRPA2B1 on 7p15.2.
Identifier: DOID:0111384
Synonyms: IBMPFD2; Inclusion Body Myopathy with Early-Onset Paget Disease with or without Frontotemporal Dementia 2; MSP2; multisystem proteinopathy 2
Parent terms: is a autosomal dominant disease; is a inclusion body myopathy with Paget disease of bone and frontotemporal dementia
